oxidative phosphorylation
Xenopus tropicalis, Gene Ontology annotations

The phosphorylation of ADP to ATP that accompanies the oxidation of a metabolite through the operation of the respiratory chain. Oxidation of compounds establishes a proton gradient across the membrane, providing the energy for ATP synthesis.

Identifier: GO:0006119
Synonyms: respiratory-chain phosphorylation
Parent terms: is a aerobic respiration
Child terms with annotated genes: aerobic electron transport chain (46); ATP synthesis coupled electron transport (52); proton motive force-driven mitochondrial ATP synthesis (5)
Aspect: biological process
Evidence codes: IBA biological aspect of ancestor; IEA electronic annotation

Genes annotated directly (2):
- cox7a1 (cytochrome c oxidase subunit 7A1): involved in, IBA
- cox7a2 (cytochrome c oxidase subunit 7A2): involved in, IBA

Genes annotated directly: acts upstream of or within, IEA (11):
cox6c cox5a mt-co1 cox6cl cox7c cox4i1 cox6a2 cox7b LOC100127750 cox4i2 cox6a1

Further genes annotated to more specific terms (45):
atp5f1b, atp5me, atp5mf, atp5po, cox5b, cox5b.2, cox7a2l, cyc1, cycs, me1, mt-co2, mt-co3, mt-cyb, mt-nd2, mt-nd4, mt-nd4l, mt-nd5, mtnap1, ndufa10, ndufa11, ndufa7, ndufa8, ndufaf1, ndufb6, ndufb8,
ndufb9, ndufc2, ndufs1, ndufs2, ndufs6, ndufs8, ndufv1, ndufv2, ndufv3, sdha, sdhaf2, sdhc, sdhd, uqcr10, uqcr11, uqcrb, uqcrfs1, uqcrh, uqcrq, XB5730115
